Organism: Arabidopsis thaliana
Source: Gene Ontology annotations
Aspect: molecular function
Evidence codes: IEA electronic annotation

Genes annotated directly: enables, IEA (18):
- PMT2 (polyol/monosaccharide transporter 2)
- STP9 (sugar transporter 9)
- AT2G18480 (Major facilitator superfamily protein)
- STP11 (sugar transporter 11)
- AT1G34580 (Major facilitator superfamily protein)
- STP14 (sugar transporter 14)
- STP12 (sugar transporter protein 12)
- PMT5 (polyol/monosaccharide transporter 5)
- PMT1 (polyol/monosaccharide transporter 1)
- STP4 (sugar transporter 4)
- AT5G61520 (Major facilitator superfamily protein)
- MSS1 (Major facilitator superfamily protein)
- STP6 (sugar transporter 6)
- STP2 (sugar transporter 2)
- STP7 (sugar transporter protein 7)
- AT5G26250 (Major facilitator superfamily protein)
- STP1 (sugar transporter 1)
- AT3G19940 (Major facilitator superfamily protein)

Further genes annotated to more specific terms (61):
SAG29 AT4G09810 ESL1 SWEET2 SUC1 TMT1 AT3G05160 SWEET1 SFP1 AT1G19450 ERDL6 SUC6 SUC9 AT3G20460 AT5G18840 ANTR2 SWEET4 AT2G20780 PMT6 SFP2 AT4G04750 SWEET13 SWEET17 AT1G08900 SUT4
SWEET6 AT1G67300 RCP1 SUT2 NIP6;1 LrgB AT1G08890 ERD6 AT1G34020 SWEET7 SUC7 AT3G05150 AtVEX1 SWEET3 SWEET14 SUC2 SUC8 SGB1 SUC5 AT1G54730 AT5G17010 AT3G05400 SWEET10 SWEET9 AT5G59250
SWEET12 AT4G04760 AT5G17523 VGT1 SWEET11 AT3G05165 AT2G48020 SWEET16 PGLCT AT1G05030 SWEET8

GO term: carbohydrate transmembrane transporter activity
Enables the transfer of carbohydrate from one side of a membrane to the other.
Identifier: GO:0015144
Parent terms: is a transmembrane transporter activity
Child terms with annotated genes: carbohydrate:monoatomic cation symporter activity (19); oligosaccharide transmembrane transporter activity (21); glycerol transmembrane transporter activity (2); mannitol transmembrane transporter activity (1); sorbitol transmembrane transporter activity (1); sugar transmembrane transporter activity (60); glycerate transmembrane transporter activity (1)
